# translation release factor complex

Organism: Caenorhabditis elegans
Source: Gene Ontology annotations
Aspect: cellular component
Evidence codes: IBA biological aspect of ancestor

A heterodimeric complex involved in the release of a nascent polypeptide chain from a ribosome.

Genes annotated directly (2):
- erfa-1 (Eukaryotic peptide chain release factor subunit 1): part of, IBA
- erfa-3 (GTP-eEF1A C-terminal domain-containing protein;Tr-type G domain-containing protein): part of, IBA

Identifier: GO:0018444
Synonyms: eukaryotic peptide chain release factor
Parent terms: is a protein-containing complex; part of cytoplasm
